microRNA set: cell morphogenesis (GO:0000902)
Species: Rattus norvegicus
Database: miEAA, GO Annotations indirect mature

microRNAs (12):
rno-miR-1-3p, rno-miR-127-3p, rno-miR-133a-5p, rno-miR-141-3p, rno-miR-15b-5p, rno-miR-16-5p, rno-miR-200a-3p, rno-miR-24-3p, rno-miR-25-3p, rno-miR-34a-5p, rno-miR-350, rno-miR-92b-3p
